# cardiac chamber ballooning (GO:0003242)

Organism: Homo sapiens
Source: miEAA, GO Annotations indirect mature

microRNAs (15):
- hsa-miR-142-3p
- hsa-miR-4255
- hsa-miR-30d-5p
- hsa-miR-30a-5p
- hsa-miR-3616-5p
- hsa-miR-653-5p
- hsa-miR-1236-5p
- hsa-miR-3174
- hsa-miR-4765
- hsa-miR-573
- hsa-miR-30c-5p
- hsa-miR-122b-5p
- hsa-miR-30e-5p
- hsa-miR-4795-5p
- hsa-miR-30b-5p
